# common variable immunodeficiency 6

Organism: Caenorhabditis elegans
Source: Alliance of Genome Resources disease annotations
Evidence codes: IEA electronic annotation

A common variable immunodeficiency that has material basis in homozygous mutation in the CD81 gene on chromosome 11p.

Associated genes (2):
- tsp-6 (Tetraspanin): implicated via orthology, IEA based on CD81 (Hsa)
- tsp-9 (Tetraspanin): implicated via orthology, IEA based on CD81 (Hsa)

Identifier: DOID:0081149
Synonyms: ANTIBODY DEFICIENCY DUE TO CD81 DEFECT; CD81-RELATED CONDITION; CVID6
Parent terms: is a autosomal recessive disease; is a common variable immunodeficiency
